# BIOCARTA_EDG1_PATHWAY

Organism: Homo sapiens
Source: MSigDB C2, Enrichment Map gene sets

Genes (19):
- SMPD1 (sphingomyelin phosphodiesterase 1)
- PRKCB (protein kinase C beta)
- ITGAV (integrin subunit alpha V)
- SPHK1 (sphingosine kinase 1)
- MAPK1 (mitogen-activated protein kinase 1)
- MAPK3 (mitogen-activated protein kinase 3)
- PDGFA (platelet derived growth factor subunit A)
- PIK3R1 (phosphoinositide-3-kinase regulatory subunit 1)
- PIK3CA (phosphatidylinositol-4,5-bisphosphate 3-kinase catalytic subunit alpha)
- ADCY1 (adenylate cyclase 1)
- RHOA (ras homolog family member A)
- PRKCA (protein kinase C alpha)
- RAC1 (Rac family small GTPase 1)
- S1PR1 (sphingosine-1-phosphate receptor 1)
- PLCB1 (phospholipase C beta 1)
- SPHKAP (SPHK1 interactor, AKAP domain containing)
- ITGB3 (integrin subunit beta 3)
- SMPD2 (sphingomyelin phosphodiesterase 2)
- PDGFRA (platelet derived growth factor receptor alpha)
